Organism: Homo sapiens
Source: Harmonizome dataset Pathway Commons Protein-Protein Interactions
Set type: interacting protein
Association: protein-protein associations from low-throughput or high-throughput protein-protein interaction data
Measurement: association by data aggregation

Genes (16):
ARL6 BBS1 BBS10 BBS2 BBS4 BBS5 BBS7 BBS9 CCDC28B CCT2 CCT3 CCT4 MKKS PCM1 TCP1 UBC

Set: TTC8
tetratricopeptide repeat domain 8. This gene encodes a protein that has been directly linked to Bardet-Biedl syndrome. The primary features of this syndrome include retinal dystrophy, obesity, polydactyly, renal abnormalities and learning disabilities. Experimentation in non-human eukaryotes suggests that this gene is expressed in ciliated cells and that it is involved in the formation of cilia. A mutation in this gene has also been implicated in nonsyndromic retinitis pigmentosa. Alternative splicing results in multiple transcript variants. [provided by RefSeq, Jan 2014] (NCBI Entrez Gene Database, 123016)
Link: http://www.ncbi.nlm.nih.gov/gene/123016
